Organism: Mus musculus
Source: Gene Ontology annotations
Aspect: biological process
Evidence codes: IEA electronic annotation; IEP expression pattern; IMP mutant phenotype; ISO sequence orthology

Genes annotated directly (5):
- Fgfr1 (fibroblast growth factor receptor 1): involved in, ISO
- Lrrk2 (leucine-rich repeat kinase 2): involved in, IEA; ISO
- Ogdh (oxoglutarate (alpha-ketoglutarate) dehydrogenase (lipoamide)): involved in, IEP PMID:16901643
- Slit1 (slit guidance ligand 1): acts upstream of or within, IMP PMID:14960623
- Srf (serum response factor): acts upstream of or within, IMP PMID:15837932

Further genes annotated to more specific terms (4):
- Arx (aristaless related homeobox)
- Rac1 (Rac family small GTPase 1)
- Robo1 (roundabout guidance receptor 1)
- Slit2 (slit guidance ligand 2)

GO term: tangential migration from the subventricular zone to the olfactory bulb
The migration of cells in the telencephalon from the subventricular zone to the olfactory bulb in which cells move orthogonally to the direction of radial migration and do not use radial glial cell processes as substrates for migration.
Identifier: GO:0022028
Synonyms: rostral migratory stream migration
Parent terms: is a telencephalon cell migration; part of olfactory bulb development
Child terms with annotated genes: postnatal olfactory bulb interneuron migration (3); embryonic olfactory bulb interneuron precursor migration (2)
